Organism: Homo sapiens
Source: miEAA, MNDR precursor

microRNAs (139):
hsa-mir-526a-1, hsa-mir-550a-2, hsa-mir-548a-2, hsa-mir-1302-2, hsa-mir-125b-1, hsa-mir-101-1, hsa-mir-378d-2, hsa-mir-194-2, hsa-mir-519a-2, hsa-mir-509-1, hsa-mir-181a-2, hsa-mir-516b-2, hsa-mir-450a-1, hsa-mir-320b-1, hsa-mir-1285-1, hsa-mir-92a-2, hsa-mir-203a, hsa-mir-128-2, hsa-mir-3179-3, hsa-mir-941-1, hsa-mir-509-2, hsa-mir-218-1, hsa-mir-519a-1, hsa-mir-518a-1, hsa-mir-30c-2,
hsa-mir-103a-2, hsa-mir-550a-1, hsa-mir-135a-1, hsa-mir-514a-3, hsa-mir-1302-7, hsa-mir-1302-5, hsa-mir-103b-2, hsa-mir-9-3, hsa-mir-103a-1, hsa-mir-518a-2, hsa-mir-526a-2, hsa-mir-92a-1, hsa-mir-512-2, hsa-let-7f-1, hsa-mir-29b-2, hsa-mir-133a-2, hsa-mir-181a-1, hsa-mir-1233-1, hsa-let-7f-2, hsa-mir-548d-1, hsa-mir-153-1, hsa-mir-1302-8, hsa-mir-151a, hsa-mir-515-2, hsa-mir-550b-1,
hsa-mir-516b-1, hsa-mir-320c-1, hsa-mir-128-1, hsa-mir-135a-2, hsa-mir-7-3, hsa-mir-1302-6, hsa-mir-138-2, hsa-mir-320b-2, hsa-mir-105-1, hsa-mir-320d-1, hsa-mir-514a-1, hsa-mir-664a, hsa-mir-515-1, hsa-mir-103b-1, hsa-mir-26a-2, hsa-mir-181b-1, hsa-mir-941-4, hsa-mir-30c-1, hsa-mir-941-3, hsa-mir-548d-2, hsa-mir-550b-2, hsa-mir-196a-2, hsa-mir-1-2, hsa-let-7a-3, hsa-mir-329-2,
hsa-mir-181b-2, hsa-mir-663a, hsa-mir-514a-2, hsa-mir-320c-2, hsa-mir-9-2, hsa-mir-194-1, hsa-mir-378d-1, hsa-mir-513a-2, hsa-mir-19b-1, hsa-mir-1184-1, hsa-mir-516a-2, hsa-mir-486-1, hsa-mir-371a, hsa-mir-24-2, hsa-mir-3179-2, hsa-mir-3130-1, hsa-mir-124-3, hsa-mir-199a-1, hsa-mir-1972-1, hsa-mir-24-1, hsa-mir-3130-2, hsa-mir-124-1, hsa-mir-129-2, hsa-mir-26a-1, hsa-mir-513a-1,
hsa-mir-101-2, hsa-mir-1302-3, hsa-mir-376a-1, hsa-mir-199a-2, hsa-mir-1285-2, hsa-mir-512-1, hsa-mir-7-2, hsa-mir-153-2, hsa-mir-133a-1, hsa-let-7a-1, hsa-mir-1233-2, hsa-mir-1302-4, hsa-mir-320d-2, hsa-mir-451a, hsa-let-7a-2, hsa-mir-129-1, hsa-mir-7-1, hsa-mir-1-1, hsa-mir-521-2, hsa-mir-548a-1, hsa-mir-138-1, hsa-mir-376a-2, hsa-mir-3179-1, hsa-mir-124-2, hsa-mir-19b-2,
hsa-mir-125b-2, hsa-mir-105-2, hsa-mir-29b-1, hsa-mir-521-1, hsa-mir-9-1, hsa-mir-196a-1, hsa-mir-516a-1, hsa-mir-548a-3, hsa-mir-329-1, hsa-mir-509-3, hsa-mir-1302-1, hsa-mir-218-2, hsa-mir-450a-2, hsa-mir-550a-3

microRNA set: Fatty Liver Alcoholic
